# cAMP response element binding

Organism: Bos taurus
Source: Gene Ontology annotations
Aspect: molecular function
Evidence codes: IBA biological aspect of ancestor; IEA electronic annotation; ISS sequence or structural similarity

Binding to a cyclic AMP response element (CRE), a short palindrome-containing sequence found in the promoters of genes whose expression is regulated in response to cyclic AMP.

Genes annotated directly (4):
- ATF7 (activating transcription factor 7): enables, IBA
- CREB1 (cAMP responsive element binding protein 1): enables, IBA
- CREB3L1 (cAMP responsive element binding protein 3 like 1): enables, IBA
- HMGA2 (high mobility group AT-hook 2): enables, ISS

Genes annotated directly: enables, IEA (6):
NR4A3 ATF2 JDP2 E4F1 CREB3L2 JUN

Identifier: GO:0035497
Synonyms: cAMP-responsive element binding; CRE binding; cyclic AMP response element binding; cyclic-AMP response element binding; cyclic-AMP-responsive element binding
Parent terms: is a RNA polymerase II cis-regulatory region sequence-specific DNA binding
